Polycystic Lipomembranous Osteodysplasia
Homo sapiens, Harmonizome dataset DisGeNET Gene-Disease Associations

Link: https://www.disgenet.org/browser/0/1/0/C1857316
Set type: disease
Association: gene-disease associations curated from genetic association studies
Measurement: genetic association by data aggregation from genome-wide association and other genetic association studies

Genes (7):
CXCL5, IL15, C9orf72, TREM2, CSF1R, TNF, TYROBP
